# establishment of spindle orientation

Organism: Mus musculus
Source: miEAA, miRPathDB GO Biological process mature

microRNAs (1):
mmu-miR-16-5p
